# pontocerebellar hypoplasia type 10

Organism: Xenopus laevis
Source: Alliance of Genome Resources disease annotations
Evidence codes: IEA electronic annotation

A pontocerebellar hypoplasia that is characterized by severe developmental delays, progressive microcephaly, spasticity and seizure, has material basis in autosomal recessive inheritance of mutation in the CLP1 gene.

Associated genes (1):
- clp1.L (cleavage factor polyribonucleotide kinase subunit 1 L homeolog): implicated via orthology, IEA based on CLP1 (Hsa)

Identifier: DOID:0060279
Synonyms: PCH10
Parent terms: is a pontocerebellar hypoplasia
